# chloroxine

Organism: Homo sapiens
Source: Enrichr library DSigDB
Set type: genes related to a drug: targets, kinase assay hits, perturbation signatures and literature links
Resource: http://tanlab.ucdenver.edu/DSigDB/DSigDBv1.0/

Genes (34):
AHR, ALOX12, ALOX15, ALOX15B, ALOX5, APLNR, AR, ATAD5, CCR6, CXCR6, CYP19A1, DRD3, EHMT2, ESR1, GMNN, HSP90AA1, HSPB1, HTT, KCNQ1, KDM4A, KDM4E, NOD1, NOD2, NR3C1, OPRK1,
PSMD14, RBBP8, SIAE, SIX1, SLC12A5, TDP1, TNF, TP53, VDR
